Relations of Homo sapiens POGZ in curated interaction databases, through Pathway Commons

POGZ interacts with A1CF (IntAct/BioGRID) [PMID 32296183]; ACTMAP (IntAct/BioGRID) [PMID 32296183]; ADAR (BioGRID) [PMID 32433965]; ADNP (BioGRID) [PMID 24981860]; ADNP2 (BioGRID) [PMID 24981860]; AGR2 (IntAct/BioGRID) [PMID 32296183]; ANKRD10 (IntAct/BioGRID) [PMID 32296183]; ANKRD36B (BioGRID) [PMID 33961781]; AOC1 (IntAct/BioGRID) [PMID 32296183]; APEX1 (BioGRID) [PMID 34079125]; APP (BioGRID) [PMID 21832049]; ASB13 (IntAct) [PMID 32296183]; ASF1A (BioGRID) [PMID 34079125]; ATF2 (BIND) [PMID 15546613]; ATXN1 (IntAct/BioGRID) [PMID 32296183]; AURKB (IntAct) [PMID 20562864]; BACE2 (BioGRID) [PMID 33961781]; BANP (IntAct/BioGRID) [PMID 25416956, 26871637, 31515488, 32296183]; BIRC3 (BioGRID) [PMID 30948266]; BOLL (IntAct/BioGRID) [PMID 32296183]; BRD2 (BioGRID) [PMID 30554943]; BRD3 (BioGRID) [PMID 30554943]; C10orf55 (IntAct/BioGRID) [PMID 32296183]; CBX1 (IntAct/BioGRID) [PMID 20562864, 20850016, 21888893, 24981860, 26496610, 27705803 and 1 more]; CBX3 (IntAct/BioGRID) [PMID 20562864, 20850016, 21888893, 24981860, 27705803, 33961781 and 1 more].
POGZ interacts with CBX5 (IntAct/BioGRID) [PMID 19498464, 20562864, 20850016, 24981860, 27705803]; CCDC136 (BioGRID) [PMID 32296183]; CCDC71L (BioGRID) [PMID 24981860]; CD4 (IntAct/BioGRID) [PMID 28514442, 33961781]; CDK6 (IntAct/BioGRID) [PMID 22094256]; CENPC (IntAct) [PMID 20562864]; CERCAM (IntAct/BioGRID) [PMID 32296183]; CFTR (IntAct) [PMID 26618866]; CHAF1A (BioGRID) [PMID 24981860]; CHAF1B (BioGRID) [PMID 24981860]; CHAMP1 (IntAct/BioGRID) [PMID 20850016, 24981860, 26496610]; CHD4 (BioGRID) [PMID 24981860, 32744500]; CIC (BioGRID) [PMID 29844126]; CIT (BioGRID) [PMID 31586073]; COIL (BioGRID) [PMID 34079125]; COX4I1 (IntAct/BioGRID) [PMID 30021884]; CREB1 (IntAct/BioGRID) [PMID 20936779]; CRX (IntAct/BioGRID) [PMID 32296183]; CSNK2B (BioGRID) [PMID 35271311]; DAB1 (IntAct/BioGRID) [PMID 25416956]; DAXX (BioGRID) [PMID 33961781]; DAZAP2 (IntAct/BioGRID) [PMID 25416956, 32296183]; DCPS (BioGRID) [PMID 29478914]; DMXL1 (IntAct/BioGRID) [PMID 32296183]; DSN1 (BioGRID) [PMID 24981860].
POGZ interacts with DTX2 (IntAct/BioGRID) [PMID 32296183]; DYNLL1 (BioGRID) [PMID 35271311]; DYNLL2 (BioGRID) [PMID 35271311]; E2F1 (BIND) [PMID 11799066, 11799067, 15706352, 15731768]; E2F2 (BIND) [PMID 15706352]; E2F3 (BIND) [PMID 15706352]; E2F4 (BIND) [PMID 11799066, 11799067, 15525513, 15706352, 15782160, 15861133]; EED (BioGRID) [PMID 24457600]; EGR2 (BIND) [PMID 11909874]; EGR3 (BIND) [PMID 11909874]; EHMT1 (BioGRID) [PMID 24981860]; EHMT2 (IntAct/BioGRID) [PMID 24981860]; EID2B (IntAct/BioGRID) [PMID 32296183]; EIF3F (IntAct/BioGRID) [PMID 32296183]; ELF1 (IntAct/BioGRID) [PMID 35140242]; ELF2 (IntAct/BioGRID) [PMID 35140242]; ELF4 (IntAct/BioGRID) [PMID 35140242]; ELK3 (IntAct/BioGRID) [PMID 35140242]; ENO1 (BioGRID) [PMID 22658674]; ESR2 (BioGRID) [PMID 29509190]; EYA2 (IntAct/BioGRID) [PMID 32296183]; FAM168B (IntAct/BioGRID) [PMID 32296183]; FANCD2 (BioGRID) [PMID 31180492]; FBXW7 (BioGRID) [PMID 33658012]; FCSK (IntAct/BioGRID) [PMID 32296183].
POGZ interacts with FEV (IntAct/BioGRID) [PMID 35140242]; FHL2 (IntAct/BioGRID) [PMID 32296183]; FNDC3B (IntAct/BioGRID) [PMID 32296183]; FOSB (IntAct/BioGRID) [PMID 32296183]; FOXG1 (IntAct/BioGRID) [PMID 25609649]; FOXJ2 (IntAct/BioGRID) [PMID 25609649]; FOXM1 (BIND) [PMID 15654331]; FOXQ1 (IntAct/BioGRID) [PMID 25609649]; FTL (BioGRID) [PMID 33961781]; GABPB1 (IntAct/BioGRID) [PMID 25416956]; GLUL (BioGRID) [PMID 33961781]; GMEB2 (IntAct/BioGRID) [PMID 32296183]; GPSM1 (BioGRID) [PMID 33961781]; H1-0 (BioGRID) [PMID 35271311]; H2AC4 (BioGRID) [PMID 27248496]; H2AC8 (BioGRID) [PMID 27248496]; H2AX (BioGRID) [PMID 28242625]; H2AZ1 (BioGRID) [PMID 28242625, 35271311]; H2BC10 (BioGRID) [PMID 34079125]; H2BC21 (BioGRID) [PMID 35271311]; H2BC3 (BioGRID) [PMID 27248496]; H2BC4 (BioGRID) [PMID 34079125]; H2BC6 (BioGRID) [PMID 34079125]; H2BC7 (BioGRID) [PMID 34079125]; H2BC8 (BioGRID) [PMID 34079125].
POGZ interacts with H3-3A (BioGRID) [PMID 36089195]; H3-3B (BioGRID) [PMID 36089195]; H3-4 (BioGRID) [PMID 20850016]; H3C1 (IntAct/BioGRID) [PMID 29568061, 36089195]; H3C10 (IntAct/BioGRID) [PMID 29568061, 36089195]; H3C11 (IntAct/BioGRID) [PMID 29568061, 36089195]; H3C12 (IntAct/BioGRID) [PMID 29568061, 36089195]; H3C2 (IntAct/BioGRID) [PMID 29568061, 36089195]; H3C3 (IntAct/BioGRID) [PMID 29568061, 36089195]; H3C4 (IntAct/BioGRID) [PMID 29568061, 36089195]; H3C6 (IntAct/BioGRID) [PMID 29568061, 36089195]; H3C7 (IntAct/BioGRID) [PMID 29568061, 36089195]; H3C8 (IntAct/BioGRID) [PMID 29568061, 36089195]; H4C1 (BioGRID) [PMID 27248496, 30804502]; H4C11 (BioGRID) [PMID 27248496, 30804502]; H4C12 (BioGRID) [PMID 27248496, 30804502]; H4C13 (BioGRID) [PMID 27248496, 30804502]; H4C14 (BioGRID) [PMID 27248496, 30804502]; H4C15 (BioGRID) [PMID 27248496, 30804502]; H4C16 (BioGRID) [PMID 27248496, 30804502]; H4C2 (BioGRID) [PMID 27248496, 30804502]; H4C3 (BioGRID) [PMID 27248496, 30804502]; H4C4 (BioGRID) [PMID 27248496, 30804502]; H4C5 (BioGRID) [PMID 27248496, 30804502]; H4C6 (BioGRID) [PMID 27248496, 30804502].
POGZ interacts with H4C8 (BioGRID) [PMID 27248496, 30804502]; H4C9 (BioGRID) [PMID 27248496, 30804502]; HDGFL2 (BioGRID) [PMID 20850016, 26721387, 33961781]; HGS (IntAct/BioGRID) [PMID 25416956, 32296183]; HIVEP1 (BioGRID) [PMID 32296183]; HMGA1 (BioGRID) [PMID 35271311]; HMGA2 (BioGRID) [PMID 36835656]; HMGN5 (BioGRID) [PMID 35271311]; HNF1A (IntAct/BioGRID) [PMID 35140242]; HNF1B (IntAct/BioGRID) [PMID 35140242]; HNF4A (IntAct/BioGRID) [PMID 35140242]; HSF2BP (IntAct/BioGRID) [PMID 32296183]; HSPB2 (IntAct/BioGRID) [PMID 32296183]; HSPB2-C11orf52 (BioGRID) [PMID 32296183]; HYI (BioGRID) [PMID 32296183]; INCENP (IntAct) [PMID 20562864]; ING4 (IntAct/BioGRID) [PMID 26496610]; JARID2 (BIND) [PMID 15542826]; JMJD7 (IntAct/BioGRID) [PMID 32296183]; JUN (BIND) [PMID 15546613]; KDM1A (BioGRID) [PMID 34079125]; KDM5A (BIND) [PMID 15949438]; KDR (IntAct/BioGRID) [PMID 35384245]; KLF15 (IntAct/BioGRID) [PMID 35140242]; KLF16 (IntAct/BioGRID) [PMID 35140242].
POGZ interacts with KLF3 (IntAct/BioGRID) [PMID 35140242]; KLF8 (IntAct/BioGRID) [PMID 35140242]; KLHDC7B (IntAct/BioGRID) [PMID 32296183]; KLHL26 (IntAct/BioGRID) [PMID 32296183]; KRT6A (IntAct/BioGRID) [PMID 26949739]; KRTAP3-2 (IntAct/BioGRID) [PMID 32296183]; KRTAP6-2 (IntAct/BioGRID) [PMID 32296183]; KRTAP8-1 (IntAct/BioGRID) [PMID 32296183]; L3MBTL2 (BioGRID) [PMID 24981860]; LCOR (IntAct/BioGRID) [PMID 28514442, 33961781]; LHX1 (IntAct/BioGRID) [PMID 35140242]; LHX2 (IntAct/BioGRID) [PMID 35140242]; LHX3 (IntAct/BioGRID) [PMID 35140242]; LHX4 (IntAct/BioGRID) [PMID 35140242]; LITAF (IntAct/BioGRID) [PMID 32296183]; LRIF1 (BioGRID) [PMID 24981860]; MACROH2A1 (BioGRID) [PMID 28242625]; MAD2L2 (IntAct/BioGRID) [PMID 20850016, 26496610, 29789392, 30022168, 30154076]; MBD1 (BIND) [PMID 14633992]; MBLAC1 (BioGRID) [PMID 32296183]; MCM7 (BioGRID) [PMID 35831314]; MDC1 (BioGRID) [PMID 22990118]; MECP2 (BIND) [PMID 14633992]; MED6 (BIND) [PMID 15808511]; MGA (BioGRID) [PMID 24981860].
POGZ interacts with MIS12 (BioGRID) [PMID 24981860]; MOV10 (BioGRID) [PMID 22658674]; MYB (IntAct/BioGRID) [PMID 35140242]; MYC (BioGRID) [PMID 29467282, 30415952]; MYCN (BioGRID) [PMID 35013218]; MYO1B (IntAct/BioGRID) [PMID 32296183]; NFATC2 (BioGRID) [PMID 27637333]; NFIC (IntAct/BioGRID) [PMID 35140242]; NFIX (IntAct/BioGRID) [PMID 35140242]; NFYA (IntAct/BioGRID) [PMID 25416956, 32296183]; NFYC (IntAct/BioGRID) [PMID 20936779, 32296183, 35140242]; NHLRC4 (IntAct/BioGRID) [PMID 32296183]; NICN1 (IntAct/BioGRID) [PMID 32296183]; NR3C1 (BioGRID) [PMID 28611094]; NRF1 (IntAct/BioGRID) [PMID 25416956, 27107012, 32296183]; NSL1 (BioGRID) [PMID 24981860]; NUCKS1 (BioGRID) [PMID 35271311]; NUMA1 (BioGRID) [PMID 35271311]; NUP43 (BioGRID) [PMID 37689310]; NXF1 (BioGRID) [PMID 22658674]; ODAM (IntAct/BioGRID) [PMID 32296183]; PARP1 (BIND/BioGRID) [PMID 15808511, 34079125, 35013556, 35271311]; PAX2 (IntAct/BioGRID) [PMID 35140242]; PAX6 (IntAct/BioGRID) [PMID 35140242]; PCGF6 (BioGRID) [PMID 24981860].
POGZ interacts with PFDN5 (IntAct/BioGRID) [PMID 32296183]; PICALM (BioGRID) [PMID 33961781]; PIDD1 (IntAct/BioGRID) [PMID 32296183]; PIK3C2A (BioGRID) [PMID 33961781]; PIPSL (BioGRID) [PMID 33961781]; PLEKHA4 (BioGRID) [PMID 31091453]; PLEKHB2 (IntAct/BioGRID) [PMID 32296183]; PLIN2 (IntAct/BioGRID) [PMID 32296183]; PMF1 (BioGRID) [PMID 24981860]; POLR1E (BioGRID) [PMID 34079125]; POLR1G (BioGRID) [PMID 34079125]; POLR2A (BIND) [PMID 15899964]; POU2AF1 (IntAct/BioGRID) [PMID 32296183]; POU2F1 (IntAct/BioGRID) [PMID 25416956]; PRKN (BioGRID) [PMID 35509820]; PRPS2 (BioGRID) [PMID 33961781]; PRR20A (BioGRID) [PMID 25416956, 32296183]; PRR20B (BioGRID) [PMID 25416956, 32296183]; PRR20C (IntAct/BioGRID) [PMID 25416956, 32296183]; PRR20D (IntAct/BioGRID) [PMID 25416956, 32296183]; PRR20E (BioGRID) [PMID 25416956, 32296183]; PSIP1 (BioGRID) [PMID 23508102]; PSMC1 (BioGRID) [PMID 35831314]; QRICH1 (IntAct/BioGRID) [PMID 27107012, 32296183]; RAD18 (BioGRID) [PMID 31076518].
POGZ interacts with RAD21 (IntAct) [PMID 20562864]; RAF1 (BioGRID) [PMID 36244648]; RB1 (BIND) [PMID 15949438]; RBFOX1 (IntAct/BioGRID) [PMID 32296183]; RBL2 (BIND) [PMID 15525513, 15861133]; RBPMS (IntAct/BioGRID) [PMID 25416956, 27107012, 32296183]; RHOBTB1 (BIND) [PMID 15949438]; RIGI (BioGRID) [PMID 32513696]; RNF2 (BioGRID) [PMID 24457600]; RNF4 (BioGRID) [PMID 29180619]; RPS19BP1 (BioGRID) [PMID 24981860]; RSPH1 (IntAct) [PMID 35914814]; SCAI (BioGRID) [PMID 24981860]; SGO1 (IntAct/BioGRID) [PMID 20562864, 24981860]; SIRT7 (BioGRID) [PMID 22586326]; SLC31A1 (BioGRID) [PMID 33961781]; SLX4 (BioGRID) [PMID 37071664]; SMARCA1 (BioGRID) [PMID 35271311]; SMARCA4 (BIND) [PMID 15780937]; SMC5 (IntAct) [PMID 36373674]; SMUG1 (IntAct) [PMID 32296183]; SNIP1 (BioGRID) [PMID 30404004]; SNRNP40 (BioGRID) [PMID 37689310]; SNW1 (IntAct) [PMID 20467437]; SOX2 (IntAct/BioGRID) [PMID 28794006, 35140242].
POGZ interacts with SOX5 (IntAct/BioGRID) [PMID 35140242]; SP1 (IntAct/BioGRID/HPRD) [PMID 10976766]; SP3 (IntAct/BioGRID) [PMID 32296183]; SP4 (IntAct/BioGRID) [PMID 32296183]; SP7 (IntAct/BioGRID) [PMID 35140242]; SPATA12 (IntAct/BioGRID) [PMID 32296183]; SPRYD7 (IntAct/BioGRID) [PMID 32296183]; SRF (IntAct) [PMID 35016035]; STAU1 (BioGRID) [PMID 36232890]; STH (IntAct/BioGRID) [PMID 32296183]; SUMO2 (BioGRID) [PMID 19394292]; TAF1 (BIND) [PMID 15899964, 15988478]; TBX19 (IntAct/BioGRID) [PMID 32296183]; TBXT (IntAct/BioGRID) [PMID 35140242]; TCIRG1 (IntAct/BioGRID) [PMID 32296183]; TEK (IntAct/BioGRID) [PMID 35384245]; TERF2IP (BioGRID) [PMID 34079125]; TESC (IntAct) [PMID 31413325]; THRA (BIND) [PMID 15808511]; TIPARP (BioGRID) [PMID 35439318]; TLX1 (IntAct/BioGRID) [PMID 35140242]; TLX3 (IntAct/BioGRID) [PMID 35140242]; TMBIM4 (IntAct/BioGRID) [PMID 32296183]; TMEM171 (IntAct/BioGRID) [PMID 26186194, 28514442, 33961781]; TNFRSF1B (BioGRID) [PMID 33961781].
POGZ interacts with TNNC2 (BioGRID) [PMID 33961781]; TOP1 (BioGRID) [PMID 35271311]; TRIM28 (IntAct) [PMID 20562864]; TRIM33 (BioGRID) [PMID 31753913]; TRIM67 (BioGRID) [PMID 36215168]; TSC1 (IntAct/BioGRID) [PMID 32296183]; UFSP1 (IntAct/BioGRID) [PMID 32296183]; USP37 (BioGRID) [PMID 26299517]; VAV2 (IntAct/BioGRID) [PMID 18654987]; VEZF1 (IntAct/BioGRID) [PMID 32296183]; VGLL3 (IntAct/BioGRID) [PMID 32296183]; WDR76 (BioGRID) [PMID 31353912]; WIZ (BioGRID) [PMID 24981860]; XPO1 (BioGRID) [PMID 26673895]; YTHDC1 (BioGRID) [PMID 34048709]; YY1 (IntAct/BioGRID) [PMID 35140242, 35271311]; ZBTB2 (BioGRID) [PMID 33301849]; ZBTB24 (IntAct/BioGRID) [PMID 25416956, 32296183]; ZBTB33 (BIND) [PMID 15543138]; ZMYM2 (BioGRID) [PMID 32891193]; ZMYM4 (BioGRID) [PMID 20850016, 33961781]; ZNF143 (IntAct/BioGRID) [PMID 32296183]; ZNF410 (IntAct/BioGRID) [PMID 32296183]; ZNF428 (IntAct/BioGRID) [PMID 28514442, 33961781]; ZNF460 (BioGRID) [PMID 33961781].
POGZ interacts with ZNF576 (IntAct/BioGRID) [PMID 28514442, 33961781]; ZNF641 (BioGRID) [PMID 33961781]; ZNF644 (BioGRID) [PMID 24981860]; ZNF653 (BioGRID) [PMID 33961781]; ZNF710 (IntAct/BioGRID) [PMID 32296183]; ZNF76 (IntAct/BioGRID) [PMID 32296183]; ZRANB1 (BioGRID) [PMID 35944360]; ZXDC (IntAct/BioGRID) [PMID 25416956, 29892012, 32296183].